Smoothened homolog (SMO)
Therapeutic Target Database, successful target

Gene: SMO
Synonyms: Smo-D473H; SMOH; Protein Gx
Class: GPCR frizzled
Function: Binding of sonic hedgehog (SHH) to its receptor patched is thought to prevent normal inhibition by patched of smoothened (SMO). Required for the accumulation of KIF7, GLI2 and GLI3 in the cilia. Interacts with DLG5 at the ciliary base to induce the accumulation of KIF7 and GLI2 at the ciliary tip for GLI2 activation. G protein-coupled receptor that probably associates with the patched protein (PTCH) to transduce the hedgehog's proteins signal.

Drugs by highest clinical status
Approved: Vismodegib (modulator); PF-04449913 (modulator)
Phase 2: LDE225 (modulator)
Phase 1/2: LY2940680 (modulator)
Phase 1b: BMS-833923 (inhibitor)
Phase 1: LEQ-506 (inhibitor); TAK-441 (modulator)
Patented: PMID25726713-Compound-36 (inhibitor); PMID25726713-Compound-43 (inhibitor); Imidazo bicyclic iminium derivative 9 (inhibitor); PMID25726713-Compound-45 (inhibitor); PMID25726713-Compound-58 (inhibitor); Pyrimidine derivative 20 (inhibitor); PMID25726713-Compound-42 (inhibitor); PMID25726713-Compound-62 (inhibitor); PMID25726713-Compound-12 (inhibitor); PMID25726713-Compound-31 (inhibitor); PMID25726713-Compound-60 (inhibitor); PMID25726713-Compound-15 (inhibitor); PMID25726713-Compound-32 (inhibitor); PMID25726713-Compound-63 (inhibitor); PMID25726713-Compound-23 (inhibitor); PMID25726713-Compound-28 (inhibitor); PMID25726713-Compound-56 (inhibitor); Imidazo bicyclic iminium derivative 5 (inhibitor); PMID25726713-Compound-35 (inhibitor); Cyclic sulfonamide derivative 2 (inhibitor); PMID25726713-Compound-37 (inhibitor); PMID25726713-Compound-24 (inhibitor); PMID25726713-Compound-38 (inhibitor); PMID25726713-Compound-16 (inhibitor); PMID25726713-Compound-19 (inhibitor); PMID25726713-Compound-30 (inhibitor); PMID25726713-Compound-13 (inhibitor); Imidazo bicyclic iminium derivative 4 (inhibitor); PMID25726713-Compound-59 (inhibitor); Bicyclic hexapeptide derivative 2 (inhibitor); PMID25726713-Compound-33 (inhibitor); Cyclic sulfonamide derivative 1 (inhibitor); PMID25726713-Compound-25 (inhibitor); Pyrimidine derivative 22 (inhibitor); Pyrimidine derivative 21 (inhibitor); Cyclic sulfonamide derivative 3 (inhibitor); PMID25726713-Compound-29 (inhibitor); PMID25726713-Compound-39 (inhibitor); PMID25726713-Compound-21 (inhibitor); PMID25726713-Compound-64 (inhibitor); Imidazo bicyclic iminium derivative 8 (inhibitor); Imidazo bicyclic iminium derivative 6 (inhibitor); PMID25726713-Compound-46 (inhibitor); Bicyclic hexapeptide derivative 1 (inhibitor); PMID25726713-Compound-57 (inhibitor); PMID25726713-Compound-14 (inhibitor); PMID25726713-Compound-22 (inhibitor); PMID25726713-Compound-61 (inhibitor); PMID25726713-Compound-26 (inhibitor); PMID25726713-Compound-27 (inhibitor); PMID25726713-Compound-20 (inhibitor); PMID25726713-Compound-44 (inhibitor); PMID25726713-Compound-10 (inhibitor); Cyclic sulfonamide derivative 4 (inhibitor); Imidazo bicyclic iminium derivative 3 (inhibitor); Pyrimidine derivative 19 (inhibitor); Imidazo bicyclic iminium derivative 7 (inhibitor); PMID25726713-Compound-18 (antagonist); PMID25726713-Compound-34 (inhibitor); PMID25726713-Compound-11 (inhibitor)
Patented: Isoflavone derivative 1 (inhibitor); Isoflavone derivative 5 (inhibitor); Isoflavone derivative 7 (inhibitor); Isoflavone derivative 8 (inhibitor); PMID25726713-Compound-17 (antagonist); Isoflavone derivative 9 (inhibitor); Isoflavone derivative 6 (inhibitor); Isoflavone derivative 3 (inhibitor); Isoflavone derivative 2 (inhibitor); Isoflavone derivative 4 (inhibitor); PMID25726713-Compound-49 (inhibitor); PMID25726713-Compound-51 (inhibitor); PMID25726713-Compound-48 (inhibitor); PMID25726713-Compound-47 (inhibitor); PMID25726713-Compound-50 (inhibitor)
Investigative: CYCLOPAMINE (inhibitor); SMOi2-17 (antagonist); 1-Benzyl-4-(4-phenylpiperazin-1-yl)phthalazine (inhibitor); AZD8542 (antagonist)
